Organism: Homo sapiens
Source: Enrichr library Jensen DISEASES Curated 2025
Set type: genes associated with a disease
Resource: http://diseases.jensenlab.org/

Genes (35):
- ZNF469 (zinc finger protein 469)
- CLU (clusterin)
- HGF (hepatocyte growth factor)
- KRT3 (keratin 3)
- AGBL1 (AGBL carboxypeptidase 1)
- DOCK9 (dedicator of cytokinesis 9)
- LOX (lysyl oxidase)
- PITX2 (paired like homeodomain 2)
- TCF4 (transcription factor 4)
- LAMC1 (laminin subunit gamma 1)
- COL5A1 (collagen type V alpha 1 chain)
- VSX1 (visual system homeobox 1)
- CAST (calpastatin)
- IL1RN (interleukin 1 receptor antagonist)
- FOXE3 (forkhead box E3)
- PAX6 (paired box 6)
- COL8A2 (collagen type VIII alpha 2 chain)
- KANK4 (KN motif and ankyrin repeat domains 4)
- COL4A3 (collagen type IV alpha 3 chain)
- SLC4A11 (solute carrier family 4 member 11)
- ATP1B1 (ATPase Na+/K+ transporting subunit beta 1)
- FNDC3B (fibronectin type III domain containing 3B)
- WNT10A (Wnt family member 10A)
- TGFBI (transforming growth factor beta induced)
- KRT12 (keratin 12)
- CYP1B1 (cytochrome P450 family 1 subfamily B member 1)
- FOXO1 (forkhead box O1)
- ZEB1 (zinc finger E-box binding homeobox 1)
- DCN (decorin)
- IL1A (interleukin 1 alpha)
- RAB3GAP1 (RAB3 GTPase activating protein catalytic subunit 1)
- FOXC1 (forkhead box C1)
- LTF (lactotransferrin)
- APOE (apolipoprotein E)
- COL4A4 (collagen type IV alpha 4 chain)

Gene set: CORNEAL DISEASE
